Organism: Danio rerio
Source: Alliance of Genome Resources curated wild-type expression
Aspect: zebrafish anatomy

Genes expressed here (3):
- fgfr2: (Larval:Protruding-mouth, RNA in situ) PMID:33785593
- runx2b (RUNX family transcription factor 2b): (Adult, RNA in situ) PMID:35013168
- sp7 (Sp7 transcription factor): (Adult, RNA in situ) PMID:35013168

Structure: fibroblast
A connective tissue cell which secretes an extracellular matrix rich in collagen and other macromolecules.
Identifier: ZFA:0009026
Synonyms: fibroblasts
Parent terms: is a anatomical entity; is a cell
